uncultured archaeon: curated Gene Ontology annotations
Source: UniProt-GOA
Evidence codes: IDA direct assay

cell surface (cellular component, GO:0009986)
- fsx1 (Fusexin 1): located in, IDA PMID:35794124

cell-cell fusion (biological process, GO:0140253)
- fsx1: involved in, IDA PMID:35794124
